Organism: Homo sapiens
Source: miEAA, GO Annotations indirect mature

microRNAs (9):
- hsa-miR-10a-5p
- hsa-miR-1229-3p
- hsa-miR-130b-5p
- hsa-miR-4635
- hsa-miR-4753-3p
- hsa-miR-548c-3p
- hsa-miR-5571-5p
- hsa-miR-676-5p
- hsa-miR-6809-3p

microRNA set: poly(ADP-ribose) glycohydrolase activity (GO:0004649)
